Polystira albida: curated Gene Ontology annotations
Source: UniProt-GOA
Evidence codes: IDA direct assay

extracellular region (cellular component, GO:0005576)
- P86166 (Turripeptide Pal9a): located in, IDA PMID:18948154
